Organism: Xenopus laevis
Source: Gene Ontology annotations
Aspect: biological process
Evidence codes: IEA electronic annotation

Genes annotated directly: acts upstream of or within, IEA (4):
ndufa7.L, ndufa7.S, ndufs1.L, ndufs1.S

Further genes annotated to more specific terms (40):
cox4i1.S cox4i2.L cox4i2.S cox5a.L cox5a.S cox5b.2.L cox5b.L cox5b.S cox6c.L cox6c.S cox7a2.L cox7a2.S cox7a2l.L cox7b.L cox7b.S cox7c.L cox7c.S ndufa10.L ndufa10.S ndufa11.L ndufa11.S ndufa8.L ndufa8.S ndufb6.L ndufb6.S
ndufb8.L ndufb8.S ndufb9.L ndufb9.S ndufc2.S ndufv1.L ndufv2.L sdhaf2.S uqcc3.L uqcr10.S uqcrb.L uqcrb.S uqcrh.L uqcrh.S uqcrq.S

GO term: ATP synthesis coupled electron transport
The transfer of electrons through a series of electron donors and acceptors, generating energy that is ultimately used for synthesis of ATP.
Identifier: GO:0042773
Parent terms: is a respiratory electron transport chain; part of oxidative phosphorylation
Child terms with annotated genes: mitochondrial ATP synthesis coupled electron transport (40)
